Structure: ventral striatum
Species: Mus musculus
Database: Alliance of Genome Resources curated wild-type expression
Identifier: EMAPA:36576
Parent terms: part of corpus striatum
Child terms with annotated genes: lentiform nucleus (3); accumbens nucleus (80)
Aspect: anatomical structure

Genes expressed here (23):
- Kcnk2 (potassium channel, subfamily K, member 2): (TS28, RT-PCR) PMID:27405468
- Sv2a (synaptic vesicle glycoprotein 2a): (TS26, immunohistochemistry) PMID:23937191; (TS28, immunohistochemistry) PMID:23937191; 2 more
- Actn2 (actinin alpha 2): (TS28, RT-PCR) PMID:27405468
- Drd2 (dopamine receptor D2): (TS28, RT-PCR) PMID:27405468
- Kcnip1 (Kv channel-interacting protein 1): (TS28, RT-PCR) PMID:27405468
- Pde10a (phosphodiesterase 10A): (TS28, RT-PCR) PMID:27405468
- Scn4b (sodium channel, type IV, beta): (TS28, RT-PCR) PMID:27405468
- Efna5 (ephrin A5): (TS24, immunohistochemistry) PMID:19576892
- Gpr88 (G-protein coupled receptor 88): (TS28, RT-PCR) PMID:27405468
- Rasd2 (RASD family, member 2): (TS28, RT-PCR) PMID:27405468
- Th (tyrosine hydroxylase): (TS28, immunohistochemistry) PMID:31704785; (TS26, immunohistochemistry) PMID:19576892; 1 more
- Synpr (synaptoporin): (TS28, RT-PCR) PMID:27405468
- Ppp1r1b (protein phosphatase 1, regulatory inhibitor subunit 1B): (TS26, immunohistochemistry) PMID:27480591; (TS28, immunohistochemistry) PMID:27480591
- Prickle1 (prickle planar cell polarity protein 1): (TS28, knock-in reporter) PMID:23420014
- Ltk (leukocyte tyrosine kinase): (TS23, RNA in situ) PMID:37291945
- Cnr1 (cannabinoid receptor 1): (TS28, RT-PCR) PMID:27405468
- Rarb (retinoic acid receptor, beta): (TS28, immunohistochemistry) PMID:27405468
- Gabrg3 (gamma-aminobutyric acid type A receptor, subunit gamma 3): (TS28, RT-PCR) PMID:27405468
- Nrgn (neurogranin): (TS28, RT-PCR) PMID:27405468
- Rgs9 (regulator of G-protein signaling 9): (TS28, RT-PCR) PMID:27405468
- Cacna2d3 (calcium channel, voltage-dependent, alpha2/delta subunit 3): (TS28, RT-PCR) PMID:27405468
- Tac1 (tachykinin 1): (TS28, RT-PCR) PMID:27405468
- Rxrg (retinoid X receptor gamma): (TS28, RT-PCR) PMID:27405468

Further genes annotated to more specific terms (74):
- Adcy5 (adenylate cyclase 5)
- Ahi1 (Abelson helper integration site 1)
- Arhgap10 (Rho GTPase activating protein 10)
- Bcl11a (BCL11 transcription factor A)
- Cartpt (CART prepropeptide)
- Casp12 (caspase 12)
- Cntn5 (contactin 5)
- Crbn (cereblon)
- Cul5 (cullin 5)
- Cygb (cytoglobin)
- Drd1 (dopamine receptor D1)
- Drd3 (dopamine receptor D3)
- Elmo1 (engulfment and cell motility 1)
- Elmo2 (engulfment and cell motility 2)
- Elmo3 (engulfment and cell motility 3)
- En1 (engrailed 1)
- Epha5 (Eph receptor A5)
- Fez1 (fasciculation and elongation protein zeta 1)
- Fgf11 (fibroblast growth factor 11)
- Fos (Fos proto-oncogene, AP-1 transcription factor subunit)
- Foxo1 (forkhead box O1)
- Foxo6 (forkhead box O6)
- Foxp1 (forkhead box P1)
- Foxp2 (forkhead box P2)
- Gad1 (glutamate decarboxylase 1)
- Gpr12 (G-protein coupled receptor 12)
- Gpr155 (G protein-coupled receptor 155)
- Gpr26 (G protein-coupled receptor 26)
- Hap1 (huntingtin-associated protein 1)
- Hspb8 (heat shock protein family B (small) member 8)
- Jph3 (junctophilin 3)
- Jph4 (junctophilin 4)
- Kcnip2 (Kv channel-interacting protein 2)
- Kcnip3 (Kv channel interacting protein 3, calsenilin)
- Kcnip4 (Kv channel interacting protein 4)
- Lmo4 (LIM domain only 4)
- Lrrk2 (leucine-rich repeat kinase 2)
- Lrrtm1 (leucine rich repeat transmembrane neuronal 1)
- Lsamp (limbic system-associated membrane protein)
- Lypd1 (Ly6/Plaur domain containing 1)
- Map2 (microtubule-associated protein 2)
- Mapk4 (mitogen-activated protein kinase 4)
- Mbp (myelin basic protein)
- Mir137 (microRNA 137)
- Mirlet7d (microRNA let7d)
- Mmp17 (matrix metallopeptidase 17)
- Naa20 (N(alpha)-acetyltransferase 20, NatB catalytic subunit)
- Naa25 (N(alpha)-acetyltransferase 25, NatB auxiliary subunit)
- Npy2r (neuropeptide Y receptor Y2)
- Opalin (oligodendrocytic myelin paranodal and inner loop protein)
- Oprm1 (opioid receptor, mu 1)
- Pak1 (p21 (RAC1) activated kinase 1)
- Pak2 (p21 (RAC1) activated kinase 2)
- Pak3 (p21 (RAC1) activated kinase 3)
- Pdyn (prodynorphin)
- Penk (preproenkephalin)
- Pls3 (plastin 3 (T-isoform))
- Ppp1r12a (protein phosphatase 1, regulatory subunit 12A)
- Prkn (parkin RBR E3 ubiquitin protein ligase)
- Prmt8 (protein arginine N-methyltransferase 8)
- Racgap1 (Rac GTPase-activating protein 1)
- Rai1 (retinoic acid induced 1)
- Rbfox1 (RNA binding protein, fox-1 homolog (C. elegans) 1)
- Reln (reelin)
- Sema4f (sema domain, immunoglobulin domain (Ig), TM domain, and short cytoplasmic domain)
- Slc17a5 (solute carrier family 17 (anion/sugar transporter), member 5)
- Slc1a2 (solute carrier family 1 (glial high affinity glutamate transporter), member 2)
- Slc1a3 (solute carrier family 1 (glial high affinity glutamate transporter), member 3)
- Slc29a4 (solute carrier family 29 (nucleoside transporters), member 4)
- Snca (synuclein, alpha)
- Sox1 (SRY (sex determining region Y)-box 1)
- Tnk2 (tyrosine kinase, non-receptor, 2)
- Wfs1 (wolframin ER transmembrane glycoprotein)
- Zfp503 (zinc finger protein 503)
